Cell type: Myeloid cell, Breast, Breast Cancer
Species: Homo sapiens
Database: CellMarker 2.0
Cell Ontology: CL:0000763
Papers: A single-cell and spatially resolved atlas of human breast cancers. Nature genetics 2021 (PMID 34493872)
Tissue: Breast
Condition: Breast Cancer

Marker genes (9):
- CD14 (CD14 molecule): experiment (PMID 34493872)
- CD1C (CD1c molecule): experiment (PMID 34493872)
- CD274 (CD274 molecule): reported as PD-L1; experiment (PMID 34493872)
- CD68 (CD68 molecule): experiment (PMID 34493872)
- CD86 (CD86 molecule): experiment (PMID 34493872)
- FCGR3A (Fc gamma receptor IIIa): reported as CD16; experiment (PMID 34493872)
- IL7R (interleukin 7 receptor): reported as CD127; experiment (PMID 34493872)
- ITGA6 (integrin subunit alpha 6): reported as CD49f; experiment (PMID 34493872)
- THBD (thrombomodulin): reported as CD141; experiment (PMID 34493872)
